Organism: Gallus gallus
Source: Gene Ontology annotations
Aspect: biological process
Evidence codes: IEA electronic annotation

Genes annotated directly (2):
- LIF (leukemia inhibitory factor): involved in, IEA
- GDNF (glial cell derived neurotrophic factor): involved in, IEA

GO term: positive regulation of mesenchymal to epithelial transition involved in metanephros morphogenesis
Any process that increases the rate, frequency or extent of the transition where a mesenchymal cell establishes apical/basolateral polarity, forms intercellular adhesive junctions, synthesizes basement membrane components and becomes an epithelial cell that will contribute to the shaping of the metanephros.
Identifier: GO:0072108
Parent terms: is a regulation of mesenchymal to epithelial transition involved in metanephros morphogenesis; is a positive regulation of epithelial cell differentiation; is a positive regulation of morphogenesis of an epithelium
Regulates: positively regulates mesenchymal to epithelial transition involved in metanephros morphogenesis
